Organism: Rattus norvegicus
Source: Rat Genome Database disease ontology annotations
Evidence codes: ISO sequence orthology

Genes annotated directly (7):
- Bcor (BCL6 co-repressor): ISO from ClinVar
- Kif21a (kinesin family member 21A): ISO from ClinVar PMID:26893459
- Wt1 (WT1 transcription factor): ISO from CTD
- Pax6 (paired box 6): ISO from ClinVar PMID:10887930; ISO PMID:16080917; ISO PMID:16303964; 6 more | susceptibility, ISO PMID:20664694; ISO PMID:22171157; ISO PMID:22815628; 1 more
- Glis3 (GLIS family zinc finger 3): ISO from ClinVar PMID:25741868
- Elp4 (elongator acetyltransferase complex subunit 4): ISO from CTD
- Trim44 (tripartite motif-containing 44): ISO from CTD

Further genes annotated to more specific terms (1):
Itpr1

Disease: aniridia
An iris disease that is characterized by a complete or partial absence of the colored part of the eye.
Identifier: DOID:12271
Synonyms: absent iris; AN; aplasia of iris; congenital aniridia; irideremia; isolated aniridia
Parent terms: is a iris disease; is a Hereditary Eye Diseases; is a Eye Abnormalities
Child terms with annotated genes: aniridia 1 (3); Gillespie syndrome (2); WAGR syndrome (3); Aniridia 3 (1); Aniridia 2 (1)
